Relations of Homo sapiens SCLY in curated interaction databases, through Pathway Commons

SCLY interacts with APBA3 (BioGRID) [PMID 33961781]; CDK2 (BioGRID) [PMID 33961781]; CKB (BioGRID) [PMID 22863883]; CNDP2 (BioGRID) [PMID 22863883]; CREB3 (IntAct/BioGRID) [PMID 21516116]; CSE1L (BioGRID) [PMID 22863883]; EIF1AD (BioGRID) [PMID 33961781]; EIF5 (BioGRID) [PMID 22863883]; EXOSC5 (IntAct/BioGRID) [PMID 26496610]; FERMT2 (BioGRID) [PMID 22863883]; GGCT (BioGRID) [PMID 26344197]; GMPPB (BioGRID) [PMID 26344197]; GNS (BioGRID) [PMID 22863883]; HYI (BioGRID) [PMID 26344197]; IDE (BioGRID) [PMID 26344197]; KYAT1 (BioGRID) [PMID 26344197]; LNX2 (IntAct/BioGRID) [PMID 21516116, 29892012, 31515488]; MAX (BIND) [PMID 12808131]; MTPN (BioGRID) [PMID 33961781]; MYC (BIND) [PMID 12808131]; NPEPPS (BioGRID) [PMID 22863883]; NUTF2 (BioGRID) [PMID 26344197]; OGT (BioGRID) [PMID 32994395]; PAFAH1B1 (BioGRID) [PMID 26344197]; PAK2 (BioGRID) [PMID 22863883].
SCLY interacts with PRKN (BioGRID) [PMID 35256949]; PTGR2 (BioGRID) [PMID 35831314]; RANBP1 (BioGRID) [PMID 35271311]; REXO2 (BioGRID) [PMID 26344197]; RNPEP (BioGRID) [PMID 35831314]; SH3PXD2B (BioGRID) [PMID 35831314]; SHMT2 (BioGRID) [PMID 26344197]; SNRPD1 (BioGRID) [PMID 22863883]; TAF1 (BIND) [PMID 12808131]; TERF2IP (IntAct/BioGRID) [PMID 21044950]; TFG (IntAct/BioGRID) [PMID 26496610]; TRIM25 (BioGRID) [PMID 26344197]; TRIM67 (BioGRID) [PMID 36215168]; UAP1 (BioGRID) [PMID 26344197]; UBFD1 (BioGRID) [PMID 22863883]; VPS18 (IntAct/BioGRID) [PMID 26496610]; WDR1 (BioGRID) [PMID 26344197]; ZNF622 (BioGRID) [PMID 22863883].